# LINC02249

Organism: Homo sapiens
Source: Enrichr library lncHUB lncRNA Co-Expression
Set type: genes whose expression correlates most with the named gene across public RNA-seq samples
Resource: https://amp.pharm.mssm.edu/lnchub/

Genes (100):
LRRC37B GOLGA8N NPIPB9 KMT2D MTF2 SPN CCDC200 ZNF70 ZNF221 ZNF8 ELOA3DP ODAD2 GOLGA8Q SPDYE8 COL24A1 SEPTIN6 STARD9 GCSAML NR2C2 BPTF TAS2R43 OR8B4 GOLGA8O MDN1 FAM186B
CDK6 B4GALT6 ZFHX4 ARID1B RFX7 RAB37 OR10D3 IGSF10 CCDC144NL ELOA3BP ZNF286A KANSL1 LRRC37A2 EBLN2 TET1 TUT4 ELOA3P ZNF141 RSKR MTX3 ARL17A ZNF445 KMT2A NKTR CNTRL
MGA RAD54L2 CCDC62 ITGA4 N4BP2 TAS2R31 TAS2R20 TEX52 ZBED4 DCHS2 AGO3 TAS2R46 ZKSCAN7 TNRC6B S100PBP NRROS GOLGA8K PNISR OR8B8 TAS2R19 TSPAN32 MPHOSPH9 RGL4 C20orf203 SCML2
MPL HEMGN ZNF660 MED12L NFE2 WDR73 CARD8 HELZ GOLGA8R H2BC14 TRIM58 LRRC37A BTBD18 ADGRE2 FAT3 ZNF852 GOLGA8H CHST12 OR6A2 SPDYE9 KLRF2 GRIFIN ST7 DYTN TEX47
